Gene set: CBX3 (part 1 of 4)
Species: Homo sapiens
Database: Harmonizome dataset ENCODE Transcription Factor Targets
Description: chromobox homolog 3. At the nuclear envelope, the nuclear lamina and heterochromatin are adjacent to the inner nuclear membrane. The protein encoded by this gene binds DNA and is a component of heterochromatin. This protein also can bind lamin B receptor, an integral membrane protein found in the inner nuclear membrane. The dual binding functions of the encoded protein may explain the association of heterochromatin with the inner nuclear membrane. This protein binds histone H3 tails methylated at Lys-9 sites. This protein is also recruited to sites of ultraviolet-induced DNA damage and double-strand breaks. Two transcript variants encoding the same protein but differing in the 5' UTR, have been found for this gene.[provided by RefSeq, Mar 2011] (NCBI Entrez Gene Database, 11335)
Link: http://www.ncbi.nlm.nih.gov/gene/11335
Set type: transcription factor
Association: target gene-transcription factor associations by binding of transcription factor near transcription start site of gene
Measurement: transcription factor DNA-binding by ChIP-seq

Genes (10895):
MR1, MIR583, SERP1, KCTD20, SRPK2, ADIRF, ACAD9, COMMD8, ERICH6, CPEB3, ARPC2, SNRPB, RABGGTA, TTC33, DUX4L8, ANO8, DUSP9, CYP2U1, SP1, RNF41, CLDN7, ARL8B, DKC1, BCL2L12, FLJ13224,
RAD9B, PLEKHJ1, CACTIN, DUSP14, EIF2AK2, TK2, MIR320A, PPIH, OTOP2, SAFB2, HDAC2, LOC644172, NAA20, SP6, RAB21, AMD1, GNS, EDC4, SDC2, ABHD3, EIF1B, MIR185, ANAPC5, COASY, PSMB5,
CENPS, PPP1R3G, KEAP1, NECTIN2, MCUR1, PKM, TOB2P1, KCNK15, SCN9A, PKN2, KIAA0513, NHLH1, CZIB, NT5M, HS3ST3B1, APOBEC2, EIF3D, GABRA3, FIBP, TRAIP, MED6, GSC2, SAP30BP, PRKACG, JMJD4,
ORC2, SIKE1, RRM2B, GLRX, FEM1C, PALB2, FUBP1, CHCHD2, JAGN1, DNAJC11, MRI1, INTS3, PHC3, NCKAP1, GBA1, ADORA2B, CACNA2D4, CPLX2, KIAA0232, SULT1A4, NIPA2, ATG16L1, PIM3, POGK, DNAAF9,
PHYKPL, ELAPOR2, ZNG1E, GPC5, HAUS5, COG7, SLC12A2, TCEANC, AHCY, TBCEL, MIR4420, GPRASP2, TNPO3, GYPB, CEACAM19, ESYT2, KCNH8, MAP7D2, MYSM1, NLE1, ENTR1, CHD9, C18ORF21, SGCE, RLIM,
MIR1281, SEMA6C, TM7SF2, GPR78, MZT2A, NFKBIE, SF3B2, TEPSIN, SNORD83B, PCDHAC1, PLPPR2, ERGIC1, SLC67A1, ENOPH1, ALMS1, GID8, YJU2B, TRIM5, FHIP1B, HSD17B7, EPAS1, LPAR2, BCAT1, RNF183, MRPS33,
N4BP2, RTP3, MCAM, DENND2C, CYP1A1, MT2A, CMIP, TRIP11, NDRG1, FZD2, PIGT, KLHL22, TAF1B, MYCBP2, MIR939, MNX1, UBE2K, COMTD1, HOOK2, RNPEP, FAM217B, NSL1, NR1D2, HNRNPA1, FBXW5,
MKRN1, DCAF15, OLIG3, TDP2, TMEM191B, DRC2, TIPE1, RWDD2B, MIR1181, IKBKE, MAMSTR, ARFGAP3, STK10, ABCA11P, HAPLN4, TIGD2, MDM2, TMEM237, PLEKHA4, IMMT, RPL27A, RADIL, LSM7, IWS1, CCNG2,
GAGE12G, FAT4, TARS3, PI4KAP2, GPT2, CEP97, HAPSTR1, LOC155060, NUBP2, TLE6, LOC284788, COMMD7, GCLM, ANKRD19P, AMZ2, SLC66A3, KLC4, C2orf76, SPOP, SNHG8, FAM50B, LRRIQ3, CDK19, MBIP, MIR3648-1,
SMN1, CRPPA, HPS3, PDPR, SFN, MYEOV, MYO9A, FSTL4, SPATC1L, SMG7, RSL1D1, PHF13, MINK1, ORMDL2, PTGER4, NONO, HBM, TRNP1, CCDC157, AJM1, MIR1282, FANCB, TXNRD2, UBAP1, SETD2,
TUBBP5, TMPPE, ATMIN, C1orf53, RPLP0, CREB1, ASTE1, KRT79, GOLGA3, LZIC, LOC100506083, FBXO11, FBXL12, CLSPN, CHD1L, GRIK1-AS1, LARP7, MUTYH, CENPW, CLN6, NKAPD1, DDX53, CDK5RAP3, SLC35F5, NBEAL1,
MIR4322, CCDC59, UBE2Q2P1, SNRPA1, MIR4734, FGD2, PPA2, TNFSF8, NFKB1, MS4A3, IL4I1, EMC7, CD300C, SPAG4, RPA1, KCNA7, NEU3, UBALD1, FSCN1, CD7, PCDHA12, RBFA, NUP54, KIF23, NFYA,
GUK1, MBD1, CCL24, SLC67A1-AS, NBAS, ASCL2, NUP58, OR51B5, TBP, UBE3B, ARID1A, TIMM22, NFKBID, TMPRSS12, GTF2H3, SDF2L1, GK5, PCDHGB3, LOC401052, PANX1, GMPS, TMEM170B, MICALL2, DNAJC27, PRIM2,
CSF1, MAPKAPK5-AS1, RAD17, TCAP, NEUROD4, SNORD45C, TMED4, SLC25A27, GPR155, IQCC, RPL14, SCYL2, SRSF5, FEM1A, MEIOB, ATF7IP, KLHL36, PPM1N, KIF13B, RPL39, GATA6, NUFIP2, RFC4, UAP1, KRIT1,
GNB2, LOC650226, OR4F21, CREB3L1, CLDN23, MESTIT1, PHF1, RUVBL1, EID2, TCTN3, SCRN2, OXCT1, NHLRC3, CYP2E1, BICDL1, LOC100132352, MSRB2, SNAPC5, CTPS2, IQCN, MIR760, PBRM1, RPL17, SLMO2-ATP5E, HEXA-AS1,
GPHRB, TMEM92, NELFA, MORN5, CPAP, SPATA24, TAF6, DAGLA, ARMCX5-GPRASP2, MIR1908, CYB561, ERAS, HSPB9, PKN1, NCAPD2, RPRD2, RAX2, HSPB6, METTL25, ACE, BRF2, TOP3B, MRPL41, SUPT16H, IQGAP1,
NEU1, AP4M1, RPF2, CLDN15, SSH1, RNF207, GALNT7, PIK3CA, ASCC2, SVOP, MDH1, SUMF1, PPP1CC, ABRAXAS1, UBE2Z, HPN, POLI, AARS1, TARBP1, PRDM9, BNIP3L, LY6H, PPM1F, KPNA3, SNX24,
DHX30, PORCN, KMT5C, DMTF1, PABPC1, PXMP2, OXSR1, CYB5A, DRC9, LRRC57, MIR4766, SAMD15, JAKMIP1, LINC00184, GATAD2A, SESN2, PACS2, P2RX4, DCAF17, TNS4, TAB1, HGS, RBM42, HUS1, TBCB,
TMEM127, SEMA4F, KDM1A, HTR7, SAT2, PTDSS2, TEX10, SNORD27, FAM86C2P, PES1, GON7, TMEM87A, PM20D1, MIR92B, DAB2, HNRNPU, GPATCH3, NOLC1, RHPN1, SLC6A6, PPP1R37, KIF17, MRPL43, EPS8L1, ANKRD33,
MIR3143, CERT1, MRGPRG, SEPHS1, TRIM56, MARS2, PCGF1, OST4, PPP1R14A, NSUN4, KMT5B, ANKFY1, MIR4472-2, ACSL1, QRICH1, SNORD93, TADA2A, NME3, CA5B, CTPS1, TRAF2, PEX10, KLHL23, UBXN10, RPL9,
PKD1L2, KLHDC9, PRMT5, MIR3180-5, LOC728554, CRABP2, EEIG2, RNF168, IFITM1, ATG3, LNPEP, FDX1, PPARGC1B, KIF15, SYT12, RPL38, NUP98, CCDC110, GNG12, RFC1, HSPA6, IAH1, DUSP13B, MAP4K4, CMBL,
GYPC, CPNE4, TSACC, COPS8, MET, POLD1, COTL1, MAGEA3, PRICKLE1, MPP2, THOC5, PTPRJ, ICE1, CLPTM1, SRP19, ACLY, TRAPPC6B, TAF1C, NPC1, GATC, SCGN, CD2BP2, MEX3B, UBE2Q2P2, RHEB,
LRP1, ARHGAP21, ACOT11, PKLR, RCC1, THRB, SACK1A, PFDN2, SRGN, ANKRD42, RNF139, EYA3, GSE1, TAS2R39, CENATAC, PIGS, PAN3-AS1, STK38L, SNORA74B, CDIPT, NUAK2, MTF1, TPGS2, TSC1, KRTAP23-1,
PTK7, CBFA2T3, GP9, STX17, TSSC4, ALKBH2, CTBS, FBXO30, EHHADH, CCDC124, LOC100129361, TMEM126A, HTR3A, BIRC5, NUB1, EPX, HTR2C, PEDS1, TIMMDC1, MYO1F, KATNBL1, RANBP6, NEK10, SWI5, RYBP,
GOLPH3L, SNORD114-29, NEURL3, SLC45A4, DNAL1, TET1, TRA2B, PDGFRB, THEMIS2, ANKIB1, RERE, CCDC86, TNFRSF1B, LOC286190, SEC13, AFG2A, TNPO2, LOC220729, PGP, CSTF1, COX16, MGME1, CRYZ, PCDH10, CAV1,
BRPF3, STMN3, C19orf25, LOC100507462, STT3A, SURF1, GMEB1, LOC100506321, DNAJC2, CHST12, TBCC, KTI12, BCL2L15, APOOL, KAT6B, TAF1D, L1CAM, PAQR9, C8orf76, STXBP5, LIMK1, SF3B6, PIR, PRKAG1, CCZ1,
LMX1B, CCDC121, UBE2D1, CAMKK2, TSPAN32, TNFAIP8, APOO, SECISBP2L, MIR4461, GON4L, TFB1M, CASK, RNF185, DDX54, SENP2, HIP1, MINDY3, HTT-AS, LRG1, CCDC85A, CETN4P, DCTN6, CEP57L1, PPM1L, SNORA3A,
C1GALT1, ARL6, POLR3E, SERPINB6, CCR1, OR2C3, MTMR14, DDX39B, GALM, SNTA1, EPB41L4B, TRNT1, PXT1, BANF1, EIF4EBP2, STIM1, CACNB3, SVIP, ATG9A, CCDC150, TTC9B, EIF4EBP1, RIOK3, CACYBP, GART,
GALNT10, AFG3L2, MRPL14, IFT38, GREM1, SPSB2, EN1, MTPAP, DDA1, GTF2IRD1, PSMG1, BEND6, LARP1B, EPOR, GRK2, TOP2A, PADI2, PRRT1, TADA2B, PTP4A2, GRK4, MPLKIP, MCM3AP-AS1, SDHD, THEM6,
SRM, SCG3, ABTB1, ELOA2, PYROXD2, LOC286367, RCAN3AS, KRABD1, FGGY, SLC30A3, CREBRF, COPS6, TTF2, CD2AP, KLF11, RIPK2, MAPK15, SPIRE1, TBC1D3, SOCS5, MIR3180-1, LOC729506, UBE2I, SNHG29, CNEP1R1,
ABHD12, THAP7, GALNT2, ADAMTS1, PGD, AJUBA, RSPH14, ADD3, ISOC1, NAA50, MIR141, PHOSPHO2, TOMM40L, OR52D1, CD55, GINS4, SFXN4, HPS4, PPM1M, GAK, MANBAL, GMPPA, LOC100270804, RBM38, BORA,
SEPTIN9, CAP1, RBIS, C5orf24, ATF6, GPR160, BMP1, MIR202, MLLT1, RHBDL1, CGB1, UBR5, CDK5RAP1, PCGF2, PVRIG, ASAP1, MIR144, LOC100505658, SPMIP8, PSMD2, CPA4, THAP8, BAG2, DELE1, CLDN6,
E2F4, TRAF3IP2-AS1, MICU1, SMARCE1, MEX3D, PPP2CA, MTFR1, NIBAN1, CTU2, KAT2A, POLR1C, REST, CCDC17, PPP1R9B, NSA2, H2AC20, RRAGC, TRIM41, NDUFS8, PAQR6, PNP, KC6, ARL3, OR8U8, EGR3,
OTUB1, DCTPP1, FKBP5, INTS7, NUDT15, CEP68, TFR2, ALDOA, CATSPERQ, PP2D1, CEP72, MIR3193, NAGLU, ANKRD13B, DNM1P41, B3GALT1, APBB3, LMLN, SAFB, MFSD12, API5, TRIP13, EEF1AKMT1, MROH7-TTC4, BPIFA2,
PCDHB10, PAQR5, RO60, OR2L13, ANAPC16, SMURF2, ANKRD36B, EDEM1, DPH6, LAPTM4A, SYNCRIP, CARD19, MTMR6, ERGIC3, SUPT3H, ARF6, EPHA1, MPHOSPH6, DYNC2H1, COG1, FASTKD1, PGM3, PEG10, PUM1, AGBL5,
EPC1, BBS7, MIR433, CDADC1, EIF3I, HBG2, PIGC, TNFRSF8, SAT1, GALK1, TK1, PTPRS, CRMP1, FOXJ3, TICAM1, MIR3155A, GNAS-AS1, PARP9, CCDC24, MTMR9LP, DCAF6, RAB42, TTC23, MIR3184, KLHL26,
PDSS1, ACBD5, MAP4K3, EIF2A, SYNJ2, RUNDC3B, CCDC117, PGBP, METTL15, BRMS1L, TAF4B, EPN1, LBH, OR4N5, MRPS28, OR6K2, TSC22D1, LAMP1, CPEB4, NCOA3, HSD3B7, EIF3A, ENO3, RAB5C, ARL9,
SKIDA1, RANBP9, FCHSD2, MARCHF4, KRT18, AGFG1, MIR3659, SLC44A1, LCTL, MRM2, STK3, CBLN1, GBE1, PTPN12, ARL5A, PDCD10, PIM2, TMED8, CDC73, UBE2F-SCLY, ANKRD31, LOC284837, NOP9, MIR3661, INTS5,
GPKOW, TNFSF14, TLE5, SLIRP-OT1, MNT, CNN1, RECQL, POLD3, KRTAP4-5, VCF1, GTF2H2C, MRPL23-AS1, KIF27, MMS22L, SERPINE1, PHLDA1, C1RL, LRRC61, GAA, TRIM4, SHC1, PDE3B, RABEPK, IRF1, GAD1,
HECTD1, NEURL4, COX6C, LOC100294362, BFAR, TMEM138, MEIS2, FAM221A, CAV2, SNF8, ING5, NCBP1, OARD1, PFDN1, CYB5R5, ANKRD37, MRPL44, BCLAF1, RWDD4, EML6, CBFA2T2, EGLN2, SNORD60, IFT52, PRKN,
SWT1, LOC100289495, MCM4, ATG4B, RPP25, FLJ42627, POLR2L, MTCH2, DRD2, CSNK2A1, TYRO3P, POMP, NRIP3, HSPBP1, RELN, GNG8, HCG11, SERPINB9, IDH3G, RAE1, C15orf62, TMEM11, FBL, SNHG14, C1GALT1C1,
PURB, FASTK, CMTR1, TENT4A, DNAJC9-AS1, CFAP184, MEF2A, LOC440700, RNASEH1, HARS2, GTF2IRD2, MEX3A, NMS, CPNE1, OAZ3, PANK1, LTN1, TUBA4A, FAN1, TFG, GDPD5, SNW1, P3H3, ADPRH, TADA1,
KANK2, EXOC2, VMA12, COPS2, SNRNP48, DLK2, ARHGAP12, CLINT1, DNAAF8, PBX4, MBOAT2, CYC1, NMT1, SLC8A3, H2BC26, GABPB2, FAM13B, AKR1C8, RPE, LOXL3, MAP1LC3C, AMZ2P1, ECE2, RRAS, ACOT9,
CCDC82, GDF9, CRYBG2, CERCAM, CDH24, SNORD115-20, ALDH5A1, SSB, GAGE12E, LOC100506023, PRRT2, MIR3154, PDLIM7, SH3TC2, GTF2F1, PHF12, PRTN3, KIF2C, HINT1, TYROBP, TBCCD1, CD33, EIF5, LMBR1L, SPPL2B,
BAZ2B, SCP2, TMEM273, GALK2, SLITRK1, PLCXD1, CLN3, KHNYN, ARK2N, UBA6, H1-10, POFUT4, NIBAN3, SRP9, CRIP1, SNX17, MMACHC, IFT122, ROR2, ARB2BP, C15orf40, PRRC2C, CAND1, PRR12, PDIK1L,
EPCAM, IRF9, FNBP1, PSMD6, NCOA7, EGOT, N4BP2L2, TRAM1, G2E3, ATP6V0D1, HNRNPUL1, LRRCC1, KIT, UBTD1, HOMER2, TUBAL3, PLEKHH3, CCDC178, CSAG1, PTP4A1, RPS6KA3, PRIMPOL, KIAA2013, PSMB7, ETV1,
PPARD, SCML2, SLC1A5, SOX12, NDUFV2, PIK3R2, CDC40, DDX11L2, PARG, RPL6, ATP5PO, LOC100506474, FTCD, CCNE1, CPLANE2, NEIL1, PHACTR4, RUMY4, NUBPL, IVNS1ABP, PLAAT1, GPR6, SLC39A8, PSAT1, RPS14,
STK17B, SDHAF2, KAT8, POLDIP3, POM121L2, CNNM3, FAM171B, INTS6, CST3, EIF2S1, GTF2H5, NDUFA1, PFAS, LINC00115, MAP1B, CUTA, LOC100130298, ETNK1, BAD, CKAP2L, EPB42, PUS7L, SLC38A10, ERV3-1, ALX1,
COMMD5, ANAPC1, CAB39, UBE2J1, TRIP4, KCNQ4, SELENOT, DRC8, HMG20B, NFIA, CCPG1, DLL4, B3GNT3, PRTFDC1, SASS6, DYNLT3, ALDH2, FLJ23867, KLHL25, RACK1, SESN3, SLC20A1, IFT80, HEYL, SLC26A6,
TASP1, PDCD2L, CFLAR-AS1, MIR92A1, DIS3, LCORL, ADGRD1, TNS2, CCM2, TRRAP, LINC00092, FAM138C, CRADD, CLTB, FRG1BP, TAOK1, SPIN3, MAP3K10, TMEM200B, RASGEF1B, METTL25B, PRELID2, PGBD4, IGSF3, PPP3R1,
NCAPH2, ETNK2, MMP17, KIFBP, TNK2, MSL2, KIAA1958, RPS10, SOX30, AIF1L, ZNG1F, CFAP68, RPS15, RCL1, KIF14, GTF3C3, BTG3, B3GNT1, NXPH3, CNOT10, H2AC14, COQ10B, TTC23L, OR2T1, CDKL1,
RSPH3, ECH1, MRPL4, COX6A2, PIP4K2A, ASCC3, MIR4659A, IPO4, BTG2, SNAR-A6, TNFRSF12A, PRSS30P, RAC3, LDLR, STAT3, GPAT4, CDT1, P4HA1, TMEM51-AS1, SSMEM1, MAML2, MAP3K7, RAB3GAP1, LOC100133050, MRPS7,
LOC728819, C4orf46, NMUR1, PGAM5, OIT3, ALDH3B1, FNDC11, COA3, BORCS8-MEF2B, POLE4, PCCA, FAM120B, ARMC1, ACTN4, NDUFB3, TMEM102, ACTR3B, CRIPT, GTF3C1, GTF2H1, MYO1H, MSTO2P, MIR3913-1, CDC42SE2, RTN3,
GPR152, TAX1BP1, FDFT1, GAS2L3, NSMCE3, BCCIP, MAP3K6, DISP3, TRAM2, ADAM9, NDC80, MIR7-3HG, CEP41, DNAJB5, ANLN, OR2T6, GGCT, SLC49A4, SPOPL, RIOX1, HAUS6, SNORD74, RFESD, SPIRE2, PHF21A,
SLC60A2, MLLT11, DBNDD2, IL13, OR9G9, GALNS, FAM138F, PMS2P3, NAP1L6P, PPP1R12A, PGLS, MYO5A, MYRIP, SREBF2, CHEK1, MIR4513, LOC285000, PMVK, DNAJC8, SNORD50B, CAPS2, NUP107, TRPC2, AP5Z1, CLDN8,
IGDCC4, PXK, CNOT6, ALG5, BDNF, NKIRAS2, CIAO3, GALNT12, PSD, ETAA1, METTL18, PLAU, CCDC57, MLLT10P1, TMEM116, SSR3, OR2T4, OVOL1, RNF126, KDM7A, AQR, DNAJB13, TTC22, UBE2V2, C17orf107,
ADGRL1, PSME4, GSTM2, C16orf86, CUL4B, CD52, NARS2, C8orf74, TUBG2, MRPS14, GORASP1, NFATC3, GSTP1, NCAPD3, TNKS, C10orf71, CDC42EP2, MIR647, PNOC, MTTP, ATR, SNAR-G1, NFKB2, KIF1B, CHMP5,
PKD2L2, COPS7B, POTEH, HPGD, FAM13A, C1orf35, PLAGL2, AP3B1, MRPL15, CDC25B, TTK, NT5DC1, SEC61G, ADAM10, PIGZ, MFAP3, BAMBI, THRAP3, PLOD1, SNORD33, PPP4R3A, SHTN1, ELAC1, AGPAT5, NR4A3,
FYRD1, MIR663A, PMPCB, HMGXB4, PTPDC1, MRPS15, CCDC186, CPNE8, MCCC1, ERICH1, TMEM190, OTX1, TMBIM6, GPR137C, BRICD5, NIPA1, DPT, ANKRD9, RFX3, MCC, LYL1, MIR4514, RRN3P2, IRF3, RNF224,
GCFC2, RPS6, BMP8B, RAB3IL1, NUP210L, SCCPDH, MLF2, SLC30A4, KRTCAP3, ARHGEF39, RUMY2, CHMP4B, MAP7, PAAF1, RBM7, DDX11L10, RPL13A, PEX19, ATP5F1E, EBPL, PRECSIT, UBFD1, ERVFRD-1, HAUS7, SANBR,
RRAGB, MRPL16, CTDSP2, AGPAT4, ANKRD34A, PALM, SLC26A2, CD14, PRMT1, MPZL1, GGACT, NUP93, NFATC4, RNF8, STARD9, ACAD11, LOC648691, MMAA, STK32B, NDRG3, DEPP1, MRGBP, S100A1, SNAR-A11, B4GALT2,
FBXW4, TFDP1, SMIM8, AVP, RAPGEFL1, MGST3, NDUFAF7, AURKAIP1, PDS5A, JKAMP, ATF4, C17orf75, ANKRD40CL, RITA1, NRG3, PLD4, TMEM250, GARIN5A, PARP1, EMC2, LOC100288842, LCLAT1, LOC728730, GTF3A, MIR4519,
MAGEC1, SLC17A9, TSPYL3, TXNDC2, IQGAP2, C19orf47, MIR4466, IER5, CNST, NAF1, DNAJB9, KLHL18, GOT1L1, CCDC51, CDK17, GAGE6, GMDS, RUNDC1, KCNQ1OT1, PCBP1-AS1, H1-10-AS1, FGFRL1, CDKN3, FAM91A1, SNAR-A1,
MSRA, RFX1, CDC14B, C5orf22, POLD4, GORASP2, PCSK4, CLIC4, MEA1, SLC35A2, TUBB3, FBXO25, KIF3C, G6PD, NUDT16L1, TCF3, FCER2, SPIN4, ALG14, RGPD8, COQ5, SNAPIN, ARRDC1-AS1, HMX3, TBC1D24,
H1-2, NUDT18, RPP38, LOC93622, RNF43, MON1B, CALHM5, SNAR-C3, PCBP2, MROH8, PPAN-P2RY11, DEDD, MIA-RAB4B, RNF7, RNF145, IRX5, LIG1, AHCYL1, MIR193A, FGF7, CCAR1, MAIP1, H2AZ1, FIMP1, RPS27,
MIR196A1, SNRPB2, DUSP12, INTS4P2, COPS9, APEH, ANKRD46, FURIN, APLF, ART1, ADRB2, EHBP1L1, EIF5A2, OR1N1, ABCD3, BICRA, AXDND1, HCFC2, NSMAF, UCHL5, MIR3618, RANBP17, CEP57, KCNJ8, CLDND2,
GNB1, TRPC7, LCN8, RNF34, ASPNAT, LPCAT3, DNASE2B, EEF1G, PTPN6, ABHD14B, TMEM79, OR2Z1, SLC38A9, TSPO, ISCA1, TAS1R1, SMC6, CYP39A1, PEDS1-UBE2V1, LAPTM4B, KCNK5, STK16, CHKB, PHKG2, LOC100507501,
RFC5, DDX25, TRA2A, TATDN3, SLC25A44, SPDL1, EEF1A1, CSDE1, SYCP2L, FIS1, MIR21, ERCC3, CSF2RA, LINC00410, NAP1L1, RSU1, CLGN, PNO1, GUF1, IFT70B, MIR933, FAM86B1, MX1, MRPS30, DRAXIN,
METTL2A, MIER1, PPP1R3B, CHCHD10, S100A11, LOC728613, MAP2K2, NMNAT1, ATP6V1D, MACO1, PPP2R5C, FRS3, DAPP1, SPACDR, GRIN3B, MIR26A2, SUMO3, RBKS, ACP1, RAB39B, ANPEP, MED7, CAMK1, COA4, ERC1,
MIR1470, CASTOR1, FZD7, DHX35, UBAP2L, RPPH1, CLIC2, RBM5, EOLA1, NXF1, PGAM1, PROS1, NUDT17, EVA1B, MAK16, COPS4, HELB, UBA2, MYL12B, MESD, GSTCD, LENG1, SMPD3, LEPROTL1, SMPD1,
DHRS4, AMN1, ATE1, DOHH, STC2, PSMA4, LOC647323, FAM86DP, CYP17A1, ARAP3, PSMD3, COMMD3-BMI1, CHMP4A, TMEM14A, PPIL2, LYPD5, GMFB, KCTD3, HDAC6, RABL2B, NDFIP2, COA5, AVIL, C1QL4, NOXA1,
TNIK, TMEM132A, HMGA1, SLC38A2, SMC3, ACY1, NEDD4, MIR4521, SURF2, NFATC2, SPAG7, BUD13, CXCL3, RBM15, NCAPG, ELFN1, PKN3, TPGS1, FUS, TEAD1, QTMAN, DPY19L4, MTX2, PSMD9, MIR3936HG,
RAD51, TRIM37, UBE2G2, TOP2B, TCTA, DDOST, MCRIP2, RGS5, RNF138, S100A2, SYCN, ST13, MIR4738, GSTO2, TREH, RNF115, THAP1, PLEC, SNAR-A4, MYDGF, ARHGAP39, DEPDC1, LOC643339, FAM149B1, POLR2B,
OLIG2, LOC100506990, LIN7C, BTRC, IKZF3, IGHMBP2, SYS1, SH3BGRL2, FANCA, CFAP119, DPY30, TRAPPC12, STRN, TYMSOS, CPNE9, NOSIP, PGLYRP1, TMLHE, TOMM22, BZW2, GLRA1, MIR3656, DSCR8, POLR2K, FPGT,
ABHD5, FLJ25758, RNF216P1, APOM, STAT6, CD6, KDM5C, SH2B3, SLC2A1, LOC100506746, MIR3922, TP53BP1, FBF1, AAMDC, DTYMK, ANKRD1, MRPS5, RBM14-RBM4, SESN1, TTC38, CROCC, SLEAR, DRG1, BAP1, CHURC1,
PSTPIP1, MIR4530, CATIP, RNF217, PAN2, RIN1, GIT1, RPL41, IRS2, CTNND2, OR7G3, NPTN, UBE2U, FAM193B, OGFOD3, TMEM175, HNRNPH3, TERF2IP, SENP3-EIF4A1, RBM12B-AS1, MACF1, LOC440028, SYT5, PSMB1, DNAAF11,
LOC100130880, FIP1L1, MRPL34, CKS1B, UBE2M, SLC25A29, SGK1, BRIX1, SRGAP1, ELOVL1, ARMC5, PI4KA, MIR3651, AMER3, LOC100288181, LHX3, MAP2K5, KLHL7, RNF4, CRH, INCENP, RAB3C, MIR4256, RAD51D, ADNP,
ALKBH8, RBM14, TKT, H3C2, SUSD4, KIF3B, TRUB2, CFHR4, TREML2, GAS5, PCDH12, CLSTN1, PTK2B, ORMDL1, SNORD46, H2AC7, TMEM128, ETHE1, HDAC7, MSMO1, HOMER1, C11orf65, MYLK4, MIR1237, PGBD1,
ATP5MG, ARL1, CWC22, CDK20, OGT, GLA, HERC2P2, PCED1A, H3C6, MRPL18, TBX4, NOL11, SRSF2, ISOC2, CDK6, S100A3, POLR2G, NRXN2, ST6GAL1, FOXL2NB, TLE2, BTBD10, TBK1, MRPL39, TMEM141,
TIGD7, SUMO1P1, ROPN1L, ANKRD18B, PACRGL, SERHL2, DUSP16, PLRG1, GUSBP15, SNORD2, ATRIP, SCNM1, DCTN5, CD82, MIR484, UBIAD1, LOC100272217, RAB33B, MIR1197, PLEKHG4B, PRELID3B, GADD45GIP1, CALB1, MIR3613, RNASE4,
CUL4A, METTL13, EIF3B, LYRM7, EIF4E2, SMPDL3A, CHST14, DHRS3, FOXJ1, PRR11, RAD54L, ACAT1, RBP5, MIR589, TRAF4, SNORD12B, EGR2, FEZ2, DSCR9, ROCK1P1, PC, LIAT1, RNF181, TXN2, RABAC1,
NOSTRIN, PPP1R15A, ARMH3, HDAC5, GLI1, HLCS, CA5BP1, LY6E-DT, STARD7, AP4S1, KLHL21, NOC4L, HIVEP2, RABGAP1, JARID2, C11ORF48, MXRA7, CANX, SLC16A9, NECAP2, CD84, TINF2, FLYWCH2, DPH7, CCDC78,
TMEM74B, RTF1, CTXN1, RBM25, MIR4659B, STOML2, FAM86B2, KCTD16, LIG4, NEK1, RAB33A, SKOR1, PRRT3, SHC2, TMEM167B, GDI2, KIF20B, APRG1, PTAFR, ALDH16A1, GPR32, THBS1, CRY1, TBC1D17, REEP5,
FZD9, SNORD114-27, CWF19L1, SOWAHC, CBL, DNAJC16, NOTCH2NLA, LINC00336, BSG, TENT5B, UBE3D, IDH3B, AHI1-DT, AP3M1, MMD, CSF2, SRGAP2B, STK40, LPXN, UBXN8, PIK3IP1, KAT6A, FGD6, GXYLT1, TTLL7,
C4orf33, METTL3, MSH6, NTAN1, NPL, CDC50A, GPR85, KMT2E, ALKBH6, AGFG2, HOXB13, GAB3, MED18, C6orf120, GCDH, DLGAP1, DHCR24, SEPTIN7P2, GLIPR1L2, CFAP57, TNFSF9, LMNB1, ASXL1, LOC728752, PTPRM,
SNORA17B, SATB2, MYPOP, LRCH3, NEK6, ARMC7, RHBDD2, RTL8A, FBXO42, LTA4H, PAIP2, SLC25A3, KLF16, TXNL4A, MAPKAP1, HECTD3, PRSS27, CCDC8, TSKU, RIN3, CKMT1A, BTF3L4, PKIG, STYX, MST1,
SEC14L1, KHSRP, CCT5, HIVEP1, TXNDC15, NAA40, SPDYC, IRAK2, AGPAT1, NUDT9, UBLCP1, RPS5, NR2F1, DUSP1, ATP6V1E2, HTATSF1, ABITRAM, ST7-AS2, HMGN3, IL36B, SRRT, CTDSPL, CAPZB, TLR1, SPAG5-AS1,
MOB1B, ACADSB, CTNNB1, NAPSA, TGM2, BACH2, NAGA, CLCNKB, MATCAP1, TATDN2, MIR4492, ACSL3, CHSY1, EBNA1BP2, NUTF2, CYYR1, MYO15B, INO80B, CCDC61, ARHGAP29, RABGEF1, COLEC11, SFRP5, HMGB4, PLIN3,
KIF21B, TRAPPC9, ME2, QRICH2, GPR19, PRF1, TRIM3, RBM33, NCK1, TNFRSF10A, ACY3, FRS2, LOC100505782, FAM32A, SBK3, CCNK, SETDB2, RPIA, NIT1, GNA13, MIR1293, GNAI2, MIR1915HG, LENG9, UBL4A,
LOC344967, NUP153, LYPLA2, SYT7, PGS1, ANKRD30BL, JTB, TIMM29, KPNB1, DDX19A, TCOF1, RETREG2, BYSL, ECHDC2, FOXP1, LSM3, LRRC47, CALR3, HEXIM1, RTN4RL2, ANAPC2, TMEM106B, SCAMP3, MIR4727, CRTAP,
MAP1A, ADAMTS4, LRRC8A, LRP12, TMEM120B, CYB561D1, RXRA, FBXO48, FAM153CP, MIR2277, RPP14, SMIM15, SLC71A1, SOCS4, AGK, MIR1915, DLX1, RASL11A, PSG1, MIR4706, SNORA70G, TALDO1, TXNIP, SNORD12, ELP2,
SLURP1, ARHGAP11A, MAPRE3, ANGPTL5, GPR63, MANSC1, CRTC3, GUCD1, TMEM82, BUB1B, EFCAB13, PRKCA, ARHGAP9, CHMP1B, DUOXA1, LOC100240735, CDC7, CD79A, CIB2, ATG5, BBS5, DUSP2, PSENEN, TSG101, CHPF,
C11orf24, GLRX5, TSPAN4, ACSF3, HSD17B11, SLC2A4RG, ABHD10, C1QL1, DHX32, MAPK1, HBBP1, SEZ6L2, DCHS2, RBMXL1, P2RX1, SMU1, DUS1L, EMC3, MSH2, MAOA, DES, SLC25A10, GJC2, GPS2, CCDC138,
DYNC2LI1, ARRDC4, TAF12, GPR148, PTTG1IP, AKAP13, MIIP, DR1, AXIN2, CDC42SE1, RNF32-DT, TXNDC11, MYL6, GLMN, CC2D1B, MCFD2, HAUS2, SLC30A5, PEF1, PLCB3, MIR411, SIM2, KIF12, POC1B, ADAM19,
CNPY2, MIA3, KNSTRN, IPO7, BAG4, CPSF4, ARID5B, TFCP2L1, RINT1, DAP, DEFB135, LAP3, ABHD14A, OR8G1, SPRYD3, AASDH, GOLM2, SPATA20, CALY, TMEM65, GPR87, FAM8A1, FYCO1, DCAF8, PARP6,
TMOD2, RNU5E-1, RPS7, SST, TBL3, KCNJ6, CYP26A1, CORO1C, SS18L2, LINC00470, APOBEC3C, SYCE3, LCA5L, MTX1, SERAC1, PPIP5K1, MIR4645, TARBP2, CTDP1, RTN4RL1, H2BC9, SH2D3A, CHP2, AAAS, ANO10,
PIKFYVE, LINC00240, PHAF1, MIR142, POLR3D, ERAL1, CARD6, FAM3C, SMIM14, ITIH4, ADPRM, CYB5R4, ACHE, APBA3, KREMEN1, ANKRD53, PDCD1, MED25, DLEU7, TM4SF19, PANK2, MAP3K7CL, PPP1R16B, BUB3, DECR1,
DERL1, H2AX, NDUFA10, SLC6A9, APBA2, DDX21, MELTF, MED23, SMIM9, MAPK1IP1L, DOCK8, COX7A2, CRYZL1, LIMS1, PRAF2, SMPD4, GPRASP3, MCU, TAF15, ST7, GUSBP4, ERMAP, PCDHGC4, SDHB, NF2,
DPP9, B3GNT5, GALNT6, MIR636, CEP250, SMARCAL1, DCLRE1C, TMED5, CTF1, TMEM230, MCRIP1, CCDC47, KDM3A, MFSD11, TEKT4P2, UCHL3, FLJ21408, FLJ30679, MGRN1, TSLIG2, LIMD1, C10orf88, PLIN4, HYCC1, TPX2,
ISG20, ITGB3, MIR1324, CSNK1E, LINGO3, OR4F3, MND1, TTF1, MIR136, HSD17B14, CCDC12, ADAD1, C2orf68, KREMEN2, SRF, RNASEH2C, LOC646214, ABHD18, COMMD1, H1-3, SLCO4A1, RSBN1L, DNAJC17, MBD5, SHC4,
IL27RA, UBE3A, CEP19, MINPP1, SDAD1, DAGLB, KLF1, ANKLE2, KDM8, ATRN, AGO1, SLC35A4, DBF4B, RAB27A, RSBN1, UCK2, CEP135, ORAI3, DLEU2, LINC00485, SORCS2, NFU1, ECI2, TTC17, OCRL,
COX8A, CHPF2, MNMIP1, FASTKD2, PGK2, EIF3J, FAM89A, SLC7A5P1, SEPTIN6, TICRR, LOC81691, CCNC, TCIRG1, SLC33A2, CABP1, C1orf220, RNF103-CHMP3, SLC4A8, DDHD2, FBXO27, LACTB, NRDE2, PGK1, PRXL2C, CBLL1,
RPL19, PRDM10-DT, NT5C2, FGF2, MIR3925, PRKCE, UBE2A, IFTAP, DNAJC14, PTS, CD99P1, LYVE1, CCDC43, CCER1, GTF3C6, PCBP1, OAT, DDX18, CHAF1A, PLAC4, SNAR-C5, RIMBP3, LMBR1, APPL2, CCDC90B,
KRTAP4-12, RBM4B, MEPE, TXNL1, COX6A1, ABRAXAS2, ADARB1, PPP1R27, GFI1B, OSBPL7, NUDT22, CEBPA, EEF1E1-BLOC1S5, MKS1, SNURF, DLAT, DNAJC5, SIRT1, TAF9B, MTPN, MIR425, TSC22D4, LHX4, KRTAP1-1, DNAH7,
CNOT11, AMIGO2, PPAT, RILPL1, MLKL, FUNDC1, SLC25A16, FBXL13, LOC642236, LHX1, DCTN4, PIM1, TMEM183A, MIR4257, FBXO43, GPR108, HSPA12A, SF3B1, MAU2, SMIM19, MRPS24, CLIP2, LUZP1, CASTOR2, UBL5,
SNORA14A, ARF1, LTBP1, CPNE3, APRT, CENPS-CORT, NAGK, RIOK2, EOGT, LINC02897, NAPA, ORM1, STX4, ITFG1, HEPH, ELL, PHLPP1, LDHAL6B, GUSBP1, MIR4467, BCAP31, SARAF, PDE7A, CNOT12, ACTR3,
ISG20L2, PDS5B, RAB32, MESP1, PPP2R5B, EP400P1, LINC02872, MAN2B1, ERBIN, ARL4A, TMEM191A, POU3F2, MIR380, ACTL10, SNORD58B, IL36RN, MIR135B, DNAI1, PRKRA, FZD8, SCAF11, SCARNA13, RAC1, SCMH1, CARM1,
PET100, SSBP2, GPD2, SLC29A3, TCEANC2, SYS1-DBNDD2, FCGR2A, U2AF1L4, TMC7, TPM4, DDAH2, RPL10, ARHGEF1, ARAF, MVK, TIGD6, CHST11, KLHL32, PLEKHF2, SSX2B, CCP110, LOC100506469, GLRX2, MACROD1, PRCC,
DENND4A, MIR3188, TDP1, S100A6, CIMIP5, ADGRG5, CT45A5, PHPT1, PDE8A, KMT5A, PDE4DIP, ACTN2, PDRG1, GFUS, TIMM8B, IFITM5, TMEM161A, MEF2D, LOC440600, COQ9, MIS18BP1, NLK, DPM3, AHDC1, TCEA1,
PPP5C, SIPA1L3, EI24, H2AC6, GPRIN2, LOC401320, SLC25A33, CALCB, TDRG1, NOP53, HSP90AA1, AZIN1, FAM138D, CISD2, TP53TG3, PER1, PRP4K, GPAT3, SNORA70, PEBP1, RIPPLY3, EFEMP2, CD46, SPMIP3, ST7-AS1
